# HES7 (hes family bHLH transcription factor 7)

Organism: Homo sapiens
Source: ChEA3 tissue library, osteoblast
Content: genes co-expressed with the factor in samples of this tissue

Co-expressed genes (300):
CYP2S1, JMJD7, QARS, FMNL1, TNIP1, JUP, EFNA1, H1-10, CCL8, STOX1, TUBB4A, ILRUN, PTDSS2, MX1, USP18, EIF4A1P10, HDAC1, MRPL49, GFRA3, OR7E11P, RSAD2, ART5, UCP2, AC243790.1, EBI3,
UQCRC1, RPS6KA1, CPNE1, F11R, LARGE2, KCTD14, UBB, EEF1G, VPS33A, HID1, TUFM, OAS1, ETNK2, GOT2, FOXA3, RP11-544M22.13, INPP5D, NKX2-6, DENND2A, NDUFV1, NIPSNAP1, XAB2, AIF1L, GTF3C5, EEF1A1,
GRHL3, NRTN, EIF4A1P2, GPS1, FCMR, GCK, TRIM21, UBE2L6, OAS2, MICB, KCNAB3, NPRL2, NLRP3, RPL7A, ADAM8, KYAT1, ACOD1, CADM4, PMEL, SCN4B, PSME1, ITGB4, MCRS1, DDX28, RASGEF1C,
PIM2, PLSCR1, AC009133.22, PML, EMID1, GTPBP1, DRG2, UGT3A2, DHPS, HCK, DENND1C, RP11-137J7.3, XXBAC-BPG181B23.6, PDE2A, PRKCQ, ETV4, MRPL38, PTOV1, OAS3, UNC45A, CMTR1, RPS3AP5, IP6K1, KLHDC3, ABI3,
MRPS2, CASR, ERAL1, CKMT1A, MACROH2A1, TMEM215, SDHA, RP11-5P18.10, HSD17B8, LPAR3, RACK1, GTPBP6, THEM6, CPVL, GALK1, IFIT1, IFNLR1, GAPDH, AHCY, PCIF1, IL20, APEH, PPY, IRAK2, MAF1,
PRPF6, MTCH1, CSTF1, SP110, CDK4, ARAP2, EMILIN3, IFIT3, SPINT1, ZYG11A, FOXE1, RASSF10, DRD2, DCTN2, CAPSL, SH3BP1, RPL4, COASY, CLDN5, SHKBP1, EIF4A3, NRGN, PKM, MAEA, SMARCB1,
PLS1, DMBT1, EIF3D, NFKB2, TP53, UBD, PADI3, ALDH16A1, DEFA9P, AAMP, NPFFR2, PPP1CA, NELFE, PSMD3, NUP85, SLC37A4, CNP, IFI35, SLC38A3, HACL1, PPP5C, SIPA1, NUP210, ARRB2, STX5,
CREB3L4, SLFN13, PHB2, IL1A, USP39, DERL3, GATB, SLC25A1, AUP1, RIGI, CNPY3, GMPR2, TAF6L, PPIA, FAM163A, UQCC1, RPS17P11, RPUSD2, CXCL5, MCM2, HPCA, ADSL, GRK6, DHRS13, FSD1,
HERC6, ABCC6P1, EFTUD2, CCL2, C1QL4, USP43, EIF4A1, AEN, NELFCD, INPP5J, YJU2, TBL3, TSEN34, TRAP1, CAPG, HERC5, SAP30BP, CCL4, DDX56, CUEDC2, SLC25A3, NOD2, NUP93, PPIF, MYO5C,
RUVBL2, OTUB1, UNG, SENP3, SLC4A11, RANGAP1, SALL2, ERGIC3, ELAC2, RPS3, EIF3L, EEFSEC, ANAPC7, HPCAL4, RPS3A, PMPCA, RPS6, TMCC3, GPN1, COG4, PUDP, NAT14, MYRF, RTCB, FAM53C,
GABRD, CD82, PSMD13, PLTP, LCE1F, DEFA3, MRPL10, POC1A, RUVBL1, TKT, MED16, ATPAF2, GEMIN4, PKN3, MRPS34, FLOT2, RPL13, XRCC6, F12, HDGF, JAGN1, SIRPG, UCKL1, STXBP2, IMPDH2,
AGPAT2, CPXM1, H1-0, TBCC, USP44, COPS6, OASL, RAB34, UCK1, MCAT, NMT1, DDX23, CYFIP2, CST4, CLPSL2, TNFRSF8, EHD4, SINHCAF, WRAP53, GMPR, TARBP2, SNX17, HSF1, CDK5RAP1, FUZ
